# C1RL

Organism: Homo sapiens
Source: miEAA, miRTarBase mature

microRNAs (56):
- hsa-miR-3622a-5p
- hsa-miR-4739
- hsa-miR-4438
- hsa-miR-6836-3p
- hsa-miR-765
- hsa-miR-670-5p
- hsa-miR-4500
- hsa-miR-3159
- hsa-miR-5006-3p
- hsa-let-7d-5p
- hsa-miR-6752-3p
- hsa-miR-98-5p
- hsa-miR-6715b-5p
- hsa-let-7a-5p
- hsa-let-7e-5p
- hsa-let-7g-5p
- hsa-miR-876-5p
- hsa-miR-3167
- hsa-miR-4755-5p
- hsa-miR-3663-3p
- hsa-miR-483-3p
- hsa-let-7b-5p
- hsa-miR-6831-5p
- hsa-miR-6793-3p
- hsa-miR-4776-3p
- hsa-miR-4446-5p
- hsa-miR-6778-3p
- hsa-miR-6804-5p
- hsa-miR-3150b-3p
- hsa-let-7c-5p
- hsa-miR-5590-5p
- hsa-miR-6873-5p
- hsa-miR-361-3p
- hsa-miR-4659a-5p
- hsa-miR-4451
- hsa-miR-6791-3p
- hsa-miR-4659b-5p
- hsa-miR-4458
- hsa-miR-6799-5p
- hsa-miR-7151-3p
- hsa-miR-4740-3p
- hsa-miR-365b-5p
- hsa-let-7f-5p
- hsa-miR-4710
- hsa-miR-3927-3p
- hsa-miR-6747-3p
- hsa-miR-597-5p
- hsa-miR-4269
- hsa-miR-6829-3p
- hsa-let-7i-5p
- hsa-miR-4784
- hsa-miR-8052
- hsa-miR-6858-5p
- hsa-miR-4689
- hsa-miR-365a-5p
- hsa-miR-3199
